Organism: Homo sapiens
Source: Harmonizome dataset GO Molecular Function Annotations
Set type: molecular function
Association: gene-molecular function associations from curated gene annotations
Measurement: association by literature curation

Genes (7):
- PRKAA1 (protein kinase AMP-activated catalytic subunit alpha 1)
- PRKAA2 (protein kinase AMP-activated catalytic subunit alpha 2)
- PRKAB1 (protein kinase AMP-activated non-catalytic subunit beta 1)
- PRKAB2 (protein kinase AMP-activated non-catalytic subunit beta 2)
- PRKAG1 (protein kinase AMP-activated non-catalytic subunit gamma 1)
- PRKAG2 (protein kinase AMP-activated non-catalytic subunit gamma 2)
- PRKAG3 (protein kinase AMP-activated non-catalytic subunit gamma 3)

Gene set: amp-activated protein kinase activity
Catalysis of the reaction: ATP + a protein = ADP + a phosphoprotein. This reaction requires the presence of AMP. (Gene Ontology, GO_0004679)
Link: http://amigo.geneontology.org/amigo/term/GO:0004679
